Relations of Homo sapiens IGLV3-19 in curated interaction databases, through Pathway Commons

IGLV3-19 interacts with CFTR (IntAct) [PMID 29924966].